Organism: Homo sapiens
Source: RegNetwork

Targets (6):
- ITGA5 (integrin subunit alpha 5)
- VIM (vimentin)
- CXADR (CXADR cell adhesion molecule)
- POU5F1 (POU class 5 homeobox 1)
- MEOX2 (mesenchyme homeobox 2)
- CDH1 (cadherin 1)

Regulator: ZEB2 (zinc finger E-box binding homeobox 2)
